Disease: Diabetic Gastroparesis
Species: Rattus norvegicus
Database: Rat Genome Database disease ontology annotations
Description: Chronic delayed gastric emptying associated with DIABETES MELLITUS and characterized by a triad of postprandial symptoms: nausea, vomiting, and abdominal distension.
Identifier: DOID:9001955
Parent terms: is a gastroparesis
Evidence codes: IEP expression pattern

Genes annotated directly (1):
- Nos3 (nitric oxide synthase 3): IEP PMID:29071981
